GO term: cytidine deaminase activity
Species: Caenorhabditis elegans
Database: Gene Ontology annotations
Description: Catalysis of the reaction: cytidine + H+ + H2O = uridine + NH4 and deoxycytidine + H+ + H2O = deoxyuridine + NH4+.
Identifier: GO:0004126
Synonyms: (deoxy)cytidine deaminase activity
Parent terms: is a hydrolase activity, acting on carbon-nitrogen (but not peptide) bonds, in cyclic amidines; is a deaminase activity
Aspect: molecular function
Evidence codes: IBA biological aspect of ancestor; IDA direct assay; IEA electronic annotation; ISS sequence or structural similarity

Genes annotated directly (2):
- cdd-1 (Cytidine deaminase): enables, IDA PMID:12071843; IEA; IBA; ISS PMID:12071843
- cdd-2 (Cytidine deaminase): enables, IDA PMID:12071843; IEA; IBA
